Organism: Saccharomyces cerevisiae
Source: YeastEnrichr library GO Biological Process 2018
Set type: genes annotated to a Gene Ontology biological process

Genes (32):
- CTR9 (Ctr9p)
- STB1 (Stb1p)
- MSA2 (Msa2p)
- XBP1 (Xbp1p)
- ASP1 (asparaginase ASP1)
- SPT6 (chromatin-remodeling histone chaperone SPT6)
- HPC2 (Hpc2p)
- ACE2 (DNA-binding transcription factor ACE2)
- ASP3-4 (asparaginase ASP3-4)
- FKH1 (forkhead family transcription factor FKH1)
- PCL9 (Pcl9p)
- ASP3-1 (asparaginase ASP3-1)
- HOS3 (histone deacetylase)
- SWI6 (transcriptional regulator SWI6)
- RPD3 (histone deacetylase RPD3)
- SWI5 (DNA-binding transcription factor SWI5)
- PAF1 (Paf1p)
- YOX1 (Yox1p)
- CLN3 (cyclin CLN3)
- PHO85 (cyclin-dependent serine/threonine-protein kinase PHO85)
- MBP1 (transcription factor MBP1)
- SWI4 (SBF complex DNA-binding subunit SWI4)
- MSA1 (Msa1p)
- YHP1 (Yhp1p)
- NRM1 (Nrm1p)
- ASP3-2 (asparaginase ASP3-2)
- RME1 (Rme1p)
- ASP3-3 (asparaginase ASP3-3)
- MET30 (ubiquitin-binding SDF ubiquitin ligase complex subunit MET30)
- FKH2 (forkhead family transcription factor FKH2)
- HIR3 (Hir3p)
- WHI5 (transcriptional repressor WHI5)

Set: regulation of transcription involved in G1/S transition of mitotic cell cycle (GO:0000083)
